GO term: phosphatidylinositol 3-kinase complex, class III
Species: Drosophila melanogaster
Database: Gene Ontology annotations
Description: A phosphatidylinositol 3-kinase complex that contains a catalytic class III phosphoinositide 3-kinase (PI3K) subunit bound to a regulatory (adaptor) subunit. Additional adaptor proteins may be present. Class III PI3Ks have a substrate specificity restricted to phosphatidylinositol (PI).
Identifier: GO:0035032
Synonyms: class III PI3K complex; phosphoinositide 3-kinase complex, class III
Parent terms: is a phosphatidylinositol 3-kinase complex
Child terms with annotated genes: phosphatidylinositol 3-kinase complex, class III, type I (4); phosphatidylinositol 3-kinase complex, class III, type II (4)
Aspect: cellular component
Evidence codes: IBA biological aspect of ancestor

Genes annotated directly (1):
- Atg14 (Autophagy-related 14): part of, IBA

Further genes annotated to more specific terms (4):
Pi3K59F Uvrag Atg6 Vps15
